Gene list: Angioendotheliomatosis
Species: Homo sapiens
Database: Harmonizome dataset DisGeNET Gene-Disease Associations
Link: https://www.disgenet.org/browser/0/1/0/C0334660
Set type: disease
Association: gene-disease associations curated from genetic association studies
Measurement: genetic association by data aggregation from genome-wide association and other genetic association studies

Genes (19):
IRF4, CRP, MUM1, CD274, BCL2, TNFRSF8, SMUG1, LAMC2, KRT20, IGH, CSF2, ALK, BCL6, ACP3, PRTN3, KMT2A, MME, CSF3, MS4A1
